Organism: Homo sapiens
Source: Enrichr library Virus-Host PPI P-HIPSTer 2020
Set type: human proteins that interact, or are predicted to interact, with a virus or viral protein
Resource: http://phipster.org/

Genes (67):
- CCL7 (C-C motif chemokine ligand 7)
- TNFRSF10C (TNF receptor superfamily member 10c)
- CCL14 (C-C motif chemokine ligand 14)
- MSN (moesin)
- SRPK2 (SRSF protein kinase 2)
- LILRB1 (leukocyte immunoglobulin like receptor B1)
- CCL8 (C-C motif chemokine ligand 8)
- VARS1 (valyl-tRNA synthetase 1)
- TNFSF13 (TNF superfamily member 13)
- TNFRSF4 (TNF receptor superfamily member 4)
- TNFRSF1B (TNF receptor superfamily member 1B)
- STAT1 (signal transducer and activator of transcription 1)
- CCL3 (C-C motif chemokine ligand 3)
- CCL2 (C-C motif chemokine ligand 2)
- ELAVL1 (ELAV like RNA binding protein 1)
- SRC (SRC proto-oncogene, non-receptor tyrosine kinase)
- TNFSF4 (TNF superfamily member 4)
- TRA (T cell receptor alpha locus)
- CCL3L1 (C-C motif chemokine ligand 3 like 1)
- STAT3 (signal transducer and activator of transcription 3)
- GRB2 (growth factor receptor bound protein 2)
- CX3CL1 (C-X3-C motif chemokine ligand 1)
- NFASC (neurofascin)
- CCL24 (C-C motif chemokine ligand 24)
- CCL5 (C-C motif chemokine ligand 5)
- TNFSF14 (TNF superfamily member 14)
- TNFSF11 (TNF superfamily member 11)
- LTA (lymphotoxin alpha)
- CXCL5 (C-X-C motif chemokine ligand 5)
- BRCA1 (BRCA1 DNA repair associated)
- EZR (ezrin)
- ATM (ATM serine/threonine kinase)
- BTLA (B and T lymphocyte associated)
- TNF (tumor necrosis factor)
- YWHAB (tyrosine 3-monooxygenase/tryptophan 5-monooxygenase activation protein beta)
- PDCD1LG2 (programmed cell death 1 ligand 2)
- CCL4L1 (C-C motif chemokine ligand 4 like 1)
- DIAPH1 (diaphanous related formin 1)
- CCL11 (C-C motif chemokine ligand 11)
- ARHGEF4 (Rho guanine nucleotide exchange factor 4)
- TNFRSF1A (TNF receptor superfamily member 1A)
- PFAS (phosphoribosylformylglycinamidine synthase)
- NPM1 (nucleophosmin 1)
- CCL13 (C-C motif chemokine ligand 13)
- FN1 (fibronectin 1)
- CD40LG (CD40 ligand)
- TNFSF10 (TNF superfamily member 10)
- CCL22 (C-C motif chemokine ligand 22)
- ITGA4 (integrin subunit alpha 4)
- YWHAE (tyrosine 3-monooxygenase/tryptophan 5-monooxygenase activation protein epsilon)
- YWHAG (tyrosine 3-monooxygenase/tryptophan 5-monooxygenase activation protein gamma)
- CCL17 (C-C motif chemokine ligand 17)
- FASLG (Fas ligand)
- B2M (beta-2-microglobulin)
- YWHAZ (tyrosine 3-monooxygenase/tryptophan 5-monooxygenase activation protein zeta)
- SFN (stratifin)
- TNFRSF11A (TNF receptor superfamily member 11a)
- YWHAQ (tyrosine 3-monooxygenase/tryptophan 5-monooxygenase activation protein theta)
- CD8A (CD8 subunit alpha)
- VCAM1 (vascular cell adhesion molecule 1)
- CCL16 (C-C motif chemokine ligand 16)
- TNFSF15 (TNF superfamily member 15)
- CCL4 (C-C motif chemokine ligand 4)
- TTN (titin)
- CD70 (CD70 molecule)
- YWHAH (tyrosine 3-monooxygenase/tryptophan 5-monooxygenase activation protein eta)
- LILRB2 (leukocyte immunoglobulin like receptor B2)

Gene set: Monkeypox virus TNF-alpha-receptor-like protein
